membrane lipid metabolic process (GO:0006643)
Mus musculus, miEAA, GO Annotations indirect mature

microRNAs (1):
- mmu-miR-181a-5p
